Organism: Mus musculus
Source: UniBind robust binding sites (part 7 of 7)
Method: ChIP-seq peaks with a well-placed motif match, within 1000 bases of a transcription start site; from most of the collection's experiments

Genes with a site, most supported first, continued:
Gm13375, Gm13377, Gm13337, Nxph2, ENSMUSG00000082307, Gm37139, Cysrt1, Tprn, Dpp7, Clic3, C8g, Fbxw5, Rabl6, Fcnaos, Bmyc, Lcn11, Gm13554, Lhx3, Gm27196, Card9, Dipk1b, Rexo4, Vav2, Brd3, Fcnb,
Gbgt1, Cel, Gm13381, Tsc1, Mir3088, Gm13396, Med27, Gm13402, Prrt1b, ENSMUSG00000088348, Zer1, Tbc1d13, Nup188, Dolk, Miga2, ENSMUSG00000075416, BC005624, Fubp3, Fibcd1, Aif1l, Plpp7, Mir3154, Mir199b, Bbln, Dpm2,
Pip5kl1, ENSMUSG00000075405, St6galnac4, Fpgs, Sh2d3c, Snora65, ENSMUSG00000085087, Zbtb34, Mvb12b, Fbxw2, Gm13419, Traf1, Gm43128, Mrrf, Rbm18, ENSMUSG00000068948, Or1b1, Pdcl, Mir5128, Strbp, Nr5a1, ENSMUSG00000087164, Gm13473, Gm13474, Arpc5l,
Golga1, Lrp1b, Gm13478, Tas2r134, Arl5a, A430018G15Rik, Gm13501, Rprm, Gm13531, ENSMUSG00000110205, Acvr1, Upp2, ENSMUSG00000083195, Gm13581, ENSMUSG00000087518, Gm13565, Cobll1, ENSMUSG00000086881, Scn2a, Scn1a, Gm13629, Gm21830, Cers6, Spc25, Mettl5,
ENSMUSG00000085735, Gad1os, Slc25a12, Dlx1, Dlx1as, Gm13739, Gm13746, 6430710C18Rik, Gm11084, Sp9, Gpr155, ENSMUSG00000087176, ENSMUSG00000085768, Gm13668, Lnpk, ENSMUSG00000087205, Hoxd12, Hoxd9, Gm28793, Hoxd8, ENSMUSG00000052371, Gm14427, ENSMUSG00000084574, Gm13656, Plekha3,
Gm13727, 4930440I19Rik, Gm13674, Gm24461, Gm13682, Zc3h15, Ctnnd1, Med19, Tmx2, Gm28635, Zdhhc5, Serping1, Prg2, Ssrp1, P2rx3, Gm13712, Lrrc55, Gm13716, Or5j3, Or8y2-ps1, ENSMUSG00000084043, Pramel7, Or5w1b, Or5w1, Or4c31,
Or4c100, Or4a73, ENSMUSG00000085471, Slc39a13, Ddb2, Gm13771, Mir6999, Dgkz, Creb3l1, Phf21a, Frey1, Mapk8ip1, Mir7221, ENSMUSG00000086980, Ext2, Gm10800, Prr5l, Commd9, ENSMUSG00000085110, Ldlrad3, Fjx1, Gm13874, ENSMUSG00000070794, Elf5, Gm13876,
Fbxo3, 4931422A03Rik, Gm22501, Platr14, Qser1, Gm11060, BB218582, Lgr4, Potefam1, Or4f4b, Gm13928, Lpcat4, ENSMUSG00000105420, ENSMUSG00000084620, Cdin1, Gm13977, Meis2, G630016G05Rik, ENSMUSG00000086328, ENSMUSG00000081787, D330050G23Rik, Gm29232, Rad51, Ppp1r14d, Spint1,
Rtf1, Tmem62, ENSMUSG00000105465, Hypk, Mfap1b, Frmd5, Ctdspl2, Mageb3, Spg11, Shf, Slc30a4, 4930517E11Rik, Secisbp2l, Slc27a2, Blvra, Ncaph, Stard7, ENSMUSG00000103957, Acoxl, Anapc1, Zc3h6, Gm10762, Gm24451, Ebf4, Oxt,
Ubox5, Fastkd5, Atrn, ENSMUSG00000085566, Gm39938, Gm14282, Gm14281, Gm14052, Slc23a2, Gm14051, Pcna, ENSMUSG00000087377, Prokr2, ENSMUSG00000098578, Bmp2, Mir3090, ENSMUSG00000064983, Plcb1, Pak5, Gm17374, Flrt3, Calr-ps, ENSMUSG00000086450, Rrbp1, ENSMUSG00000085127,
Gm11763, Insm1, Ralgapa2, Nkx2-4, Pax1dt, Pax1, 3300002I08Rik, Apmap, Gins1, Gm14141, Csnk2a1, ENSMUSG00000089684, Defb25, Foxs1, Asxl1, 2500004C02Rik, Dnmt3b, ENSMUSG00000079000, Mapre1, Efcab8, Bpifb2, Gm14214, Dynlrb1, Map1lc3a, Trpc4ap,
Gm14172, Tgif2, 5730471H19Rik, Ndrg3, Dsn1, Manbal, Vstm2l, 2010009K17Rik, Gm23925, Snhg17, Actr5, Top1, L3mbtl1, Oser1, ENSMUSG00000099632, R3hdml, Ccn5, Kcnk15, Rims4, Pabpc1l, Tomm34, Ube2c, ENSMUSG00000086453, Ctsa, Cd40,
Cdh22, ENSMUSG00000085274, Gm11461, Ncoa3, Gm11464, ENSMUSG00000088926, ENSMUSG00000085129, Gm14267, ENSMUSG00000088063, Ddx27, B4galt5, Cebpb, ENSMUSG00000085411, ENSMUSG00000092849, ENSMUSG00000092923, ENSMUSG00000085369, Gm14637, Gm14640, 1700007M16Rik, ENSMUSG00000105205, Mims2, Aurka, Vapb, Npepl1, Gm14326,
ENSMUSG00000061897, Osbpl2, Rps21, Mir3091, Slco4a1, Tcfl5, Gid8, Slc17a9, ENSMUSG00000088334, Mir124a-3, Ythdf1, Nkain4, Gm14341, Tpd52l2, Gm37029, Gm37763, Gm37801, Gm5272, Gm16685, C230057A21Rik, Mrps28, Tpd52, ENSMUSG00000103011, Gm16337, Pag1,
ENSMUSG00000103698, Impa1, Snx16, Ca1, Ca2, Gm43834, Mtfr1, Gm16093, Pde7a, ENSMUSG00000048106, ENSMUSG00000103441, 4930412E21Rik, Gm37136, Mir3092, Tmem212, Tnik, Gm38153, Sec62, ENSMUSG00000097786, Gpr160, Gm43203, Dcun1d1, ENSMUSG00000085655, Mccc1, Mccc1os,
Acad9, Afg2a, Nudt6, Gm43821, Plk4, Abhd18, 6430590A07Rik, 2400006E01Rik, Jade1, Gm18843, Gm29741, Slc7a11, Noct, Mgarp, Ndufc1, Gm38160, Gm30074, Gm20402, Cog6, Gm24851, Exosc8, Rfxap, Sohlh2, Gm42608, Gm43548,
Wwtr1, Rnf13, Gm43570, Gpr171, Gm18427, ENSMUSG00000104489, Dhx36, Gpr149, Gm8388, Gm26850, Vmn2r7, Vmn2r-ps11, Gm37131, Rsrc1, Gfm1, Gm42568, Rarres1, ENSMUSG00000103345, 1110032F04Rik, Gm17641, Kpna4, Gm17895, Gm38305, Slitrk3, ENSMUSG00000077050,
Golim4, Gm37256, Ppid, Glrb, ENSMUSG00000056023, Rbm46, Rbm46os, Plrg1, ENSMUSG00000103261, Mnd1, Fhdc1, Gm45790, ENSMUSG00000089077, Gm27811, Snord73a, Gm37876, Gm37207, Gm25167, Arhgef11, ENSMUSG00000093230, Hdgf, 1700113A16Rik, ENSMUSG00000097428, Mir3093, ENSMUSG00000096792,
Bglap2, Gm37584, Mex3a, Mir1905, Ubqln4, Lamtor2, Rxfp4, 1500004A13Rik, Muc1, Slc50a1, Efna3, Efna4, ENSMUSG00000097004, Cks1b, Shc1, Pmvk, Gm24046, Hax1, Gm53012, Crtc2, Mir7012, Npr1, S100a4, Gm43736, 2210017I01Rik,
Gm4202, Gm37922, Lingo4, Celf3, ENSMUSG00000084058, Psmb4, Pi4kb, Zfp687, Psmd4, Tnfaip8l2, ENSMUSG00000098198, Prune1, Hormad1, Ecm1, Mrps21, C920021L13Rik, Ca14, Anp32e, ENSMUSG00000106640, Plekho1, Otud7b, H4c14, ENSMUSG00000095701, Gm43534, ENSMUSG00000098392,
ENSMUSG00000087610, Polr3gl, Rpl21-ps11, Cd160, Bcl9, Sec22b, Gm15999, Adam30, Zfp697, Wars2, Mir6481, Tbx15, 4930406D18Rik, Gm12488, Gm42941, Gm43242, Gm42679, Sike1, Csde1, Gm25009, Gm43066, ENSMUSG00000085754, Gm15471, Rsbn1, Lrig2,
ENSMUSG00000105659, Gm29560, Ppm1j, Rhoc, Mov10, St7l, Capza1, Cttnbp2nl, Gm43847, Rap1a, Wdr77, Atp5pb, Gm42890, Ovgp1, Rbm15, Alx3, ENSMUSG00000105944, Gm43746, Celsr2, Sars1, Taf13, Olfm3, ENSMUSG00000105729, Gpr88, Sass6,
Trmt13, Agl, ENSMUSG00000092666, ENSMUSG00000104362, Gm42926, Cnn3, Slc44a3, A530020G20Rik, Gm43157, Gm9361, Gm43158, Pde5a, Usp53, ENSMUSG00000076949, Gm43283, Gm43011, Fam241a, Pla2g12a, Gm42837, Rpl34, Gm42997, Gm43522, ENSMUSG00000104579, Ints12, Gstcd,
Ppa2, Gm43254, Tet2, Gm42567, Gm43192, Cxxc4, ENSMUSG00000097031, ENSMUSG00000076366, Bdh2, Gm43429, Gm43402, Gm42822, Dnajb14, Lamtor3, Gm43689, 1110002E22Rik, Adh5, Stpg2, Gm19184, Gm43802, ENSMUSG00000105811, ENSMUSG00000106367, Gm43446, Clca3a2, ENSMUSG00000105146,
Mcoln2, Rpf1, Prkacb, Ttll7, Gm43576, Gm38068, Gm43573, Gm43470, Ifi44l, Gipc2, Fubp1, Dnajb4, Gm43857, Pigk, ENSMUSG00000090163, St6galnac5, Msh4, Rabggtb, ENSMUSG00000065463, Gm43400, 9330178D15Rik, Gm5550, Srsf11, Lrrc40, Gm43362,
Plag1, Chchd7, Penk, ENSMUSG00000085996, Bpnt2, Nsmaf, ENSMUSG00000083023, Chd7, Gm11827, Gm11833, Gem, Gm11824, Otud6b, Necab1, ENSMUSG00000084408, Osgin2, Ripk2, Parail, Gm11850, Gm11852, Gm12393, Cpne3, Usp45, Gm11890, Mms22l,
Gm11915, ENSMUSG00000081592, Ube2j1, 4933421O10Rik, Rars2, Orc3, ENSMUSG00000082367, Zfp292, Gm12388, Aco1, Ndufb6, Gm23338, Gm12391, Nol6, Ube2r2, Gm26084, Ubap1, Myorg, Il11ra1, Pigo, Arhgef39, Spaar, Or13c7c, Gm12503, Fbxo10,
Gm12566, ENSMUSG00000085876, Igfbpl1, Col15a1, ENSMUSG00000098518, Tex10, Tmeff1, Baat, Gm12460, Nipsnap3b, Gm12506, Ctnnal1, ENSMUSG00000073846, D630039A03Rik, Or2k2, Rpsa-ps11, Ptbp3, ENSMUSG00000046145, E130308A19Rik, Mup21, Bspry, Hdhd3, Ambp, Orm1, Gm11216,
Astn2, Gm11220, Brinp1, Gm11235, ENSMUSG00000080222, ENSMUSG00000081871, Gm13867, Frmd3, Dmac1, Nfib, Gm11248, Gm11413, Psip1, Gm27046, 6030471H07Rik, ENSMUSG00000081862, Rraga, Haus6, Rps6, Mllt3, Gm12631, Gm13273, Gm13283, ENSMUSG00000054351, Gm12607,
ENSMUSG00000087659, Cdkn2a, Gm12643, Mir6402, Elavl2, Caap1, Plaa, ENSMUSG00000052767, Hook1, 9530080O11Rik, ENSMUSG00000048747, Kank4, Dock7, ENSMUSG00000104479, Gm37556, Alg6, E130102H24Rik, Ak4, Lepr, Gm12791, Gm12718, Gm12744, Mroh7, Acot11, Gm12802,
Yipf1, Dmrtb1, Podn, Coa7, ENSMUSG00000083783, Cc2d1b, Gm12743, Gm20731, Gm12741, Trabd2b, Cmpk1, Tal1, Cyp4a29-ps1, Cyp4a31, Efcab14, Mknk1, Kncn, Lrrc41, Uqcrh, ENSMUSG00000028698, Mast2, Ipp, Ccdc17, C530005A16Rik, Tesk2,
Zswim5, Klf17, Dph2, Elovl1, Or13p3, Or10ak14, Or10ak16, Gm24352, Svbp, Cldn19, Rimkla, Cited4, Exo5, ENSMUSG00000081423, Bmp8b, Macf1, Rhbdl2, 4933427I04Rik, ENSMUSG00000086275, Rragc, Gm12905, Gm12902, Pou3f1, ENSMUSG00000098760, Inpp5b,
1110065P20Rik, Rspo1, ENSMUSG00000082062, ENSMUSG00000094403, Mrps15, Mnmip1, Thrap3, Ago1, Tmem35b, ENSMUSG00000087510, Csmd2, Zscan20, Gm12958, ENSMUSG00000087575, Tmem39b, Zcchc17, Snrnp40, ENSMUSG00000087451, Matn1, Gm42321, Gm12978, ENSMUSG00000084869, Gmeb1, ENSMUSG00000096350, Atp5if1,
Gm12999, Gm24762, Eya3, ENSMUSG00000087911, Kdf1, Gpn2, Cnksr1, Aunip, Rhd, Srrm1, Nipal3, Il22ra1, Gm13000, Lypla2, Eloa, E2f2, Asap3, Hnrnpr, Gm27022, C1qb, C1qc, Epha8, ENSMUSG00000092848, ENSMUSG00000093294, Wnt4,
ENSMUSG00000089199, Cdc42, ENSMUSG00000101493, Cela3b, Rnf186, ENSMUSG00000087943, ENSMUSG00000092909, ENSMUSG00000083404, ENSMUSG00000080708, Mrto4, Emc1, Mir7020, ENSMUSG00000087646, Klhdc7a, Mir2139, Gm13029, Rcc2, Szrd1, ENSMUSG00000103366, Arhgef19, Gm13074, Fam131c, Zbtb17, ENSMUSG00000048406, Slc25a34,
Casp9, Ctrcos, Tmem51, Tmem51os1, Kazn, Gm37624, Pdpn, Oog4, Pramel25, ENSMUSG00000028590, Tnfrsf1b, ENSMUSG00000096864, ENSMUSG00000095054, Gm13135, ENSMUSG00000082248, Fbxo2, Gm13203, Gm15969, ENSMUSG00000086740, Pex14, Cenps, Lzic, Nmnat1, Gm13064, Gm13067,
Slc2a5, ENSMUSG00000087094, Slc45a1, Per3, Dnajc11, Tnfrsf25, Gpr153, Gm25880, A430005L14Rik, Ccdc27, ENSMUSG00000097871, Mmel1, ENSMUSG00000087437, Faap20, 5830444B04Rik, Gnb1, Gm10563, Tmem240, 1500002C15Rik, Tmem278, Dvl1, C1qtnf12, Gm16008, Noc2l, Pex1,
Rbm48, Cyp51, Fzd1, Gtpbp10, Gm23838, Dbf4, Slc25a40, Elapor2, Gm15734, ENSMUSG00000105237, Gm42680, Gm43665, Gm52805, 4930519H02Rik, Cacna2d1, ENSMUSG00000096936, Gm43680, Napepld, Gm43657, ENSMUSG00000105029, Lhfpl3, Gm43058, ENSMUSG00000088170, Nos3, Gbx1,
Mir671, Smarcd3, Galnt11, ENSMUSG00000054116, Gm22656, 1700096K18Rik, Gm43141, Xrcc2, ENSMUSG00000090671, Speer4a1, ENSMUSG00000105422, Gm16056, Gm16057, ENSMUSG00000086505, Rbm33, Lmbr1, ENSMUSG00000097561, Tyms, Garem2, 3110082J24Rik, Adgrf3, Cenpa, ENSMUSG00000106229, Preb, Gm9924,
Trim54, ENSMUSG00000107265, Krtcap3, Gm17130, Gm43695, Ywhah, Nsd2, Fam193a, Lrpap1, Adra2c, 4930478P22Rik, Man2b2, Jakmip1, LOC139432821, Crmp1, ENSMUSG00000107307, Evc2, Gm26560, Clnk, Gm40293, Gm40292, Nkx3-2, Mir6414, Gm43184, Gm42716,
Tapt1, Gm42984, Gm43506, Gm43505, Gm42413, Lap3, Fam184b, 9630001P10Rik, Gm42768, Ppargc1a, Gm43177, Dhx15, 9230114K14Rik, 8030423F21Rik, 5033403H07Rik, Smim20, Gm10441, Gm43396, Gm43199, Gm8115, 4932441J04Rik, Gm42480, Gm42640, Arap2, 5830416I19Rik,
Gm43836, Gm43628, Klb, Lias, Rpl9, Smim14, Gm43552, ENSMUSG00000107195, Pds5a, ENSMUSG00000106978, Gm43004, Gabra2, Gabra4, Commd8, Nfxl1, Slc10a4-ps, Gm42572, Gm42733, Gm15653, 1700019F05Rik, Fip1l1, Tmem165, ENSMUSG00000103529, Gm7494, ENSMUSG00000106783,
Gm34728, Uba6, Tmprss11c, Ugt2b35, ENSMUSG00000105897, Utp3, Mob1b, Gm15682, Gm42911, Adamts3, Pf4, Gm43085, Rchy1, Thap6, Uso1, Gm15710, Ppef2, Naaa, Art3, Scarb2, Gm22915, Cnot6l, Gm8048, Prdm8, ENSMUSG00000045238,
Prkg2, ENSMUSG00000087791, Tmem150c, ENSMUSG00000085915, Sec31a, ENSMUSG00000087786, Coq2, Nkx6-1, ENSMUSG00000105097, 9430085M18Rik, Cds1, Slc10a6, Klhl8, Nudt9, Pkd2, Thoc2l, ENSMUSG00000085771, ENSMUSG00000084878, Cdc7, Gm22557, n-R5s173, 1700028K03Rik, Ube2d2b, Gm43592, Evi5,
Rpl5, Tmem271rt, Pcgf3, ENSMUSG00000060730, Gm43365, Fgfrl1, Vmn2r-ps21, Chfr, Golga3, ENSMUSG00000086247, Ankle2, ENSMUSG00000104970, Gm15792, Gm32996, Galnt9, Ttc28, Gm42778, Gm15988, Pitpnb, ENSMUSG00000099219, Gm27680, Mn1, 1700028D13Rik, Crybb1, Tpst2,
Asphd2, Gm43247, Gm43246, ENSMUSG00000104576, Aym1, Sart3, Iscu, Tmem119, Alkbh2, Ung, Foxn4, Trpv4, Gltp, Ankrd13a, Ywhaq-ps2, Mir6240, Gm10401, Acads, Gm13832, Sirt4, Gm42473, Gm13838, Hspb8, Gm15727, Nos1,
Gm30657, Med13l, Gm43274, 4930413E15Rik, Gm5563, ENSMUSG00000106825, Drc10, Tpcn1, Gm42656, Gm42917, Atxn2, Pheta1, ENSMUSG00000104719, P2rx4, Camkk2, Gm43684, Gm44574, Orai1, ENSMUSG00000106555, Gm43412, Gm43413, Bcl7a, Gm23458, Mlxip, Denr,
Hip1r, Abcb9, Gm42425, Sbno1, ENSMUSG00000099144, Tmed2, Gm42839, Ncor2, Aacs, Gm24839, Gm42500, Sfswap, ENSMUSG00000104873, Mrps17, Nupr2, Vkorc1l1, Gusb, Crcp, Asl, Gm6598, Gm29681, ENSMUSG00000106691, Gm43372, Abhd11os, Bcl7b,
Nsun5, Pom121, Upk3b, Sh2b2, ENSMUSG00000102415, ENSMUSG00000092402, Srrt, Slc12a9, ENSMUSG00000106476, ENSMUSG00000106237, ENSMUSG00000105408, ENSMUSG00000029720, Fbxo24, Lrch4, Gm15498, Pilra, Lamtor4, Zfp68, Gm42815, Adap1, Gm42424, Elfn1, Gm43195, Mad1l1, Gm42805,
Chst12, Lfng, Foxk1, Papolb, Wipi2, Rnf216, Spdye4b, Rbak, Zfp853, Ints15, Gm42501, Grid2ip, ENSMUSG00000097287, Nptx2, Tmem130, Arpc1a, 1700001J03Rik, ENSMUSG00000105542, Rnf6, Gm8494, Rasl11a, Mtif3, Lnx2, Polr1d, Pdx1,
Plut, Gm10167, Mtus2, Slc7a1, 2210417A02Rik, Gm43600, 8430423G03Rik, Gm50627, Gm42787, Gm42788, Uspl1, Mm2pr, Medag, Gm21221, Gm43450, Gm52977, Gm43598, Gm43298, Gm42642, Hepacam2, Ppp1r9a, Pon2, Sdhaf3, Gm26774, Gm44046,
Asns, C1galt1, A430035B10Rik, St7, Gm42852, ENSMUSG00000098791, Gm24691, ENSMUSG00000043340, Gm42547, ENSMUSG00000092956, ENSMUSG00000104796, Flnc, Spmip1, Kcp, ENSMUSG00000097137, Irf5, Tspan33, Mir96, Mir183, Ube2h, 1700095J07Rik, ENSMUSG00000086854, 2210408F21Rik, Gm13848, Gm43154,
Plxna4, Akr1b1, 1700065J11Rik, Chrm2, 9330158H04Rik, Ptn, ENSMUSG00000107035, ENSMUSG00000080242, Atp6v0a4, Zc3hav1l, Zc3hav1, Luc7l2, 8030453O22Rik, Adck2, Ndufb2, Gm16272, Gm26807, Ssbp1, Or9a4, Mgam2-ps, Prss59, Trbv10, Trbv12-2, Trbv19, Gm37301,
Ephb6, Trpv6, Tas2r139, ENSMUSG00000084422, Or2f1b, Gm43887, Pdia4, Zfp467, Gm5111, Gm45021, Gm38804, 4930563H07Rik, Npy, Pals2, Gm32479, Hnrnpa2b1, Cbx3, ENSMUSG00000094528, 5730596B20Rik, Hoxa5, Hoxa3, Hoxa10, Jazf1, Prr15, Fkbp14,
Vmn1r4, ENSMUSG00000092903, Lancl2, Gprin3, ENSMUSG00000094183, Gm43892, Atoh1, Gm44233, Gm44281, Vmn1r35, Vmn1r38, Gadd45a, E230016M11Rik, A430010J10Rik, Serbp1, Gm42889, Igkv14-134-1, Igkv15-103, Gm43710, Igkv13-82, Gm43583, Igkv13-64, Igkv5-37, ENSMUSG00000105646, Eif2ak3,
Foxi3, Cd8b1, Smyd1, Mrpl35, Vamp5, Retsat, Elmod3, Kcmf1, Tmsb10, ENSMUSG00000107546, Gm24533, Gcfc2, Gm17034, Mir7040, Aup1, Tlx2, ENSMUSG00000079511, Ccdc142, Rtkn, Vax2, Vax2os, ENSMUSG00000098848, Exoc6b, Gm44285, Spr-ps1,
Emx1, Mir705, Noto, Nat8f4, C87436, Pcbp1, 1600020E01Rik, Anxa4, Gm44153, Gfpt1, Gkn3, Isy1, Cnbp, ENSMUSG00000107798, Abtb1, Tpra1, Zxdc, ENSMUSG00000089781, Wnt7a, ENSMUSG00000108804, Gm45216, Nr2c2, Mrps25, Rbsn, Adamts9,
Gm44181, Gm22312, Slc25a26, Mir7041, Gm5723, Suclg2, ENSMUSG00000105902, ENSMUSG00000084547, Gm20696, Eif4e3, Gpr27, Prok2, Gm26748, Rybp, Gxylt2, ENSMUSG00000107989, Gm43941, Gm44176, Gm25656, ENSMUSG00000108172, ENSMUSG00000107714, Gm44101, Gm38167, ENSMUSG00000044574, ENSMUSG00000094189,
Gm16161, Ogg1, Gm15492, Camk1, Rpusd3, Jagn1, Il17rc, Creld1, ENSMUSG00000097671, Irak2, Mir7042, Gm15083, Slc6a11, ENSMUSG00000107411, Pparg, Mkrn2, Raf1, ENSMUSG00000107994, ENSMUSG00000098477, H1f8, Gm23527, Alox5, Zfp422, Cxcl12, ENSMUSG00000107434,
Fxyd4, Rasgef1a, Gm23908, 1700069P05Rik, Hdhd5, Gm44074, Gm4651, Gm44014, Tuba8, Gm44148, Slc6a13, Rps27a-ps3, Aicda, ENSMUSG00000089931, Slc2a3, Necap1, Vmn2r22, Gm21023, ENSMUSG00000107600, Atn1, Nop2, ENSMUSG00000030337, Tapbpl, Plekhg6, Dyrk4,
Rad51ap1, Ferry3, ENSMUSG00000106898, Parp11, Gm42738, 4921513H07Rik, Foxm1, Rhno1, Stambp-ps1, Klrb1a, BC035044, Clec2g, ENSMUSG00000079295, ENSMUSG00000098268, Gm7309, Klra17, Klra5, Gm18688, ENSMUSG00000095447, Bcl2l14, Ddx47, Gm22881, Gsg1, ENSMUSG00000089263, Atf7ip,
Gm44140, H4c16, Gm43969, H2aj, ENSMUSG00000105415, Mgp, Pde6h, Dera, A830011K09Rik, Recql, Golt1b, ENSMUSG00000107839, 1700060C16Rik, Gm43909, Stk38l, Gm44085, ENSMUSG00000107814, Far2, ENSMUSG00000086777, Gm44115, Caprin2, Sinhcaf, Gm23462, Gm10203, Mir294,
Mir291a, Mir291b, Mir293, Mir292, Mir292b, Mir290b, ENSMUSG00000095674, Tfpt, Prpf31, Pira12, Lilra6, Rdh13, Tnnt1, Tmem86b, Cox6b2, Tmem238, Gm5320, Sbk3, Zfp524, Fiz1, Gm44973, Zfp865, Zfp580, Rasl2-9, Or6z5,
Or6z6, Zfp954, Gm45364, Zfp551, Zfp128, Lig1, Zswim9, Zbed4-ps1, Crxos, ENSMUSG00000109984, Ccdc9, Bbc3, Tmem160, Npas1, Fkrp, ENSMUSG00000108471, Ccdc61, Nova2, Ppm1n, ENSMUSG00000097266, Ercc2, Gm26852, Gm45167, Clptm1, Nectin2,
Gm45114, Zfp94, Lypd5, Smg9, ENSMUSG00000108360, ENSMUSG00000097215, Erfl, Grik5, Zfp526, Pafah1b3, Tmem145, Megf8, Cnfn, Tmem91, Tgfb1, Ccdc97, Hnrnpul1, Axl, ENSMUSG00000108415, ENSMUSG00000108692, Gm50480, Cyp2t4, Rab4b, Itpkc, Ltbp4,
ENSMUSG00000108592, Zfp607b, Eid2b, Supt5, ENSMUSG00000077711, Acp7, Gm44618, Fbxo27, Gm16282, Spint2, Sipa1l3, ENSMUSG00000100111, Zfp82, Gm44872, Gm26920, Zfp566, Zfp260, Capns1, Ovol3, E130208F15Rik, Igflr1, Zbtb32, Rbm42, Dmkn, Gm29439,
ENSMUSG00000097750, Lsr, Fam187b, Fxyd5, Hpn, Gramd1a, Scgb2b21, Gm12757, Gm12758, ENSMUSG00000086526, Garre1, ENSMUSG00000081863, ENSMUSG00000108333, Zfp507, E130304I02Rik, Gm38340, Gm28076, ENSMUSG00000100905, Ccne1, Pop4, Gm28453, Gm28455, Zfp619, Gm44573, Gm33989,
ENSMUSG00000101153, Gm28307, AI987944, Gm17102, Zfp976, ENSMUSG00000076190, Etfb, Etfbl, Siglecl2, Siglecl1, Klk15, Klk1b7-ps, Klk1b26, Klk1b18-ps, Klk1b21, Klk1, Gm26247, Gm23991, ENSMUSG00000095472, ENSMUSG00000096296, Mybpc2, 2310016G11Rik, ENSMUSG00000109111, Gm15545, Mir7054,
Nosip, Prrg2, Cd37, Gm23585, Slc6a21, Ppfia3, Mtag2, Kcna7, Lhb, Dhdh, Tulp2, Fut2, Sphk2, Rpl18, Spaca4, Nomo1, Ush1c, Myod1, Gm45310, Tsg101, ENSMUSG00000109203, Prmt3, Gm42402, ENSMUSG00000099647, Gm44615,
Gm44937, Ube3a, Gm24966, ENSMUSG00000096019, ENSMUSG00000095734, ENSMUSG00000094218, ENSMUSG00000095479, ENSMUSG00000094060, ENSMUSG00000093869, ENSMUSG00000093974, Mir344b, Magel2, Mkrn3, Gm7482, E030018B13Rik, Gm45052, Gm44722, Gm44719, Apba2, Gm45082, Nsmce3, 1810049I09Rik, Selenos, Gm45081, Gm23042,
Adamts17, Mef2a, Gm44666, 4930402F11Rik, ENSMUSG00000109028, Gm44809, Rpl17-ps10, A730056A06Rik, Chaserr, ENSMUSG00000091890, Gm38143, Gm45003, Slco3a1, Gm44834, AU020206, ENSMUSG00000108788, Det1, Hapln3, Mfge8, ENSMUSG00000089453, Gm45168, Mesp1, Arpin, Zfp710, Idh2,
Prc1, Rccd1, Unc45a, Gm15544, Blm, Crtc3, Gm44649, Ndufs6b, Gm10160, Hdgfl3, Bnc1, ENSMUSG00000052779, Adamtsl3, Gm44916, Ctxnd1, Or13g1, Or14a260, Or14a258, Nox4, Fzd4, AI314278, Ccdc89, Tmem126a, Gm44907, Gm45176,
Gm26981, Gm31663, Nars2, C230038L03Rik, Gab2, Usp35, Rsf1, Aamdc, Myo7a, Lrrc32, Emsy, ENSMUSG00000109149, Gm44934, Mogat2, Gm26705, Gm45591, Gdpd5, Klhl35, ENSMUSG00000065311, ENSMUSG00000109002, Rnf169, ENSMUSG00000109123, Rab6a, Mrpl48, ENSMUSG00000109171,
Stard10, Gm45344, ENSMUSG00000110301, Clpb, Phox2a, Il18bp, Nup98, Gm45399, Or55b4, Or51u1-ps1, Or52r1, Or51a8, Or51h5, Or52ad1, Hbb-bt, ENSMUSG00000085700, Or51ai2, Or51k1, Trim30c, Gm6593, Or52l1, Or52w1, Gm5901, Cnga4, Cckbr,
Gm45632, Taf10, ENSMUSG00000086414, Or2ag1, Or5p54, Rpl27a, Gm24888, ENSMUSG00000105232, BC051019, Dennd5a, Tmem41b, Ipo7, Zfp143, ENSMUSG00000073867, Wee1, Swap70, Sbf2, Lyve1, Eif4g2, Galnt18, ENSMUSG00000085945, Rassf10, ENSMUSG00000109968, Copb1, Calca,
Gm15500, Calcb, Insc, Gm34225, ENSMUSG00000099211, ENSMUSG00000108401, Sox6, Snord14a, 4732496C06Rik, Gm45153, Rps15a, Gm25683, B230311B06Rik, Vps35l, ENSMUSG00000108979, Gpr139, Gm26967, Acsm5, ENSMUSG00000109404, Gm44966, Acsm3, Zp2, Crym, Uqcrc2, Gm45112,
Gm45047, Polr3e, ENSMUSG00000053358, Gm45079, Ubfd1, Ears2, Dctn5, Palb2, Prkcb, Gm45191, Arhgap17, Hs3st4, Gm27040, ENSMUSG00000045928, Il4ra, Mir7058, Eif3c, Sgf29, 2510046G10Rik, Slx1b, Ypel3, ENSMUSG00000055323, Ppp4c, Fimp1, Kctd13,
Mylpf, Zfp553, Gm45184, Fbrs, Srcap, 1700008J07Rik, Hsd3b7, Stx1b, Stx4a, Bckdk, Kat8, Itgam, Gm22809, ENSMUSG00000108596, Tgfb1i1, Mcmbp, Nsmce4a, ENSMUSG00000050189, Fam24b, Nkx1-2, Gm15582, Gm45672, Gm45671, Gm28747, Edrf1,
Uros, Bccip, ENSMUSG00000081431, Dock1, Gm45514, Glrx3, Tcerg1l, Gm45506, Gm45668, ENSMUSG00000098629, ENSMUSG00000083626, Utf1, Mtg1, Or13a17, Ifitm1, Ifitm6, Hras, Mir210, Phrf1, Deaf1, Ap2a2, Mob2, ENSMUSG00000090455, Krtap5-1, Ctsd,
Prr33, Mir483, Gm7290, Gm6471, Ascl2, Tspan32os, ENSMUSG00000099240, ENSMUSG00000099103, Gm44732, Nap1l4, Gm15580, Tnfrsf22, Osbpl5, Mir6404, Mir3105, Fgf4, Mrgprf, ENSMUSG00000084603, Pcp2, ENSMUSG00000076952, Gm7389, Prr36, Tgfbr3l, Gm44959, Gm2734,
ENSMUSG00000098667, Gm31135, Gm45074, Gm18393, Gm44621, Gm44542, Abhd13, ENSMUSG00000109432, Naxd, Gm45592, Gm7600, ENSMUSG00000092656, Sox1, ENSMUSG00000099338, Gm25014, Slc9d1, Dcun1d2, ENSMUSG00000107742, Atp4b, Gas6, Rasa3, Gm7669, Cdc16, Coprs, Fbxo25,
Gm15678, ENSMUSG00000110286, Angpt2, Agpat5, ENSMUSG00000090007, Polb, Gpat4, ENSMUSG00000103925, Golga7, Gm45412, Zmat4, Gm45165, Tcim, Adam32, Htra4, Plekha2, ENSMUSG00000110148, Gm45745, Tacc1, Ddhd2, Gm17484, Kcnu1, Gm45251, ENSMUSG00000110417, ENSMUSG00000110222,
Gm45647, ENSMUSG00000097262, Eif4ebp1, ENSMUSG00000109953, ENSMUSG00000063932, Gm45861, ENSMUSG00000109874, Unc5d, Mak16, Gm19096, ENSMUSG00000088162, Rbpms, Leprotl1, Gm4889, B930018H19Rik, ENSMUSG00000109773, Mfhas1, ENSMUSG00000104820, 5430403N17Rik, Gm38414, Gm26150, Trmt9b, Dlc1, Vps37a, Cnot7,
ENSMUSG00000110036, Mtnr1a, Klkb1, Sorbs2os, Snx25, Gm15634, Gm45693, Gm8575, ENSMUSG00000110624, Aga, Gm45553, Hdnr, Gm45358, Galnt7, ENSMUSG00000110289, Hpf1, ENSMUSG00000045746, Gm18066, Gm45517, Gm45249, Gm39185, 1700125H03Rik, Gm15716, Zfp869, Zfp963,
Cilp2, Tmem161a, ENSMUSG00000087408, Isyna1, Ssbp4, Lrrc25, Mpv17l2, Ifi30, ENSMUSG00000110575, Arrdc2, ENSMUSG00000077563, ENSMUSG00000101854, Gm35256, Myo9b, Haus8, Use1, Plvap, Nxnl1, Sin3b, Gm7948, Gm45903, Iqcm, Gm7901, ENSMUSG00000110603, Gm45798,
Gm7990, ENSMUSG00000074235, Arhgap10, ENSMUSG00000097882, Rbmxl1, Smad1, Gypa, Noazfp, Rnf150, Ddx39a, ENSMUSG00000084682, 1700067K01Rik, Brme1, Cc2d1a, Gm37352, Zswim4, Dand5, Klf1, Rtbdn, Rnaseh2a, Dhps, Wdr83, Wdr83os, Zfp791, Mylk3,
4921524J17Rik, 1700051O22Rik, ENSMUSG00000090043, Gm5118, ENSMUSG00000098684, Gm27016, Tent4b, Brd7, Nod2, Gm5356, Gm45639, Gm22428, Gm45290, ENSMUSG00000110304, ENSMUSG00000099664, Mmp2, Slc6a2, Gm45463, Ces1c, ENSMUSG00000110714, Gm45764, Nudt21, Gm45873, Mt4, Gm45774,
Mmp15, Gm6013, Cnot1, 4930513N10Rik, Slc38a7, Tk2, Cmtm3, Gm45877, Nae1, Pdp2, Gm52949, ENSMUSG00000110479, B3gnt9, Kctd19, Ripor1, Mir1966, Ctcf, Agrp, Gm5914, Gm45752, Gm22972, Dus2, Ddx28, Zfp90, Cdh3,
Has3, Pdf, Nfat5, Nob1, Mir140, ENSMUSG00000110508, Txnl4b, Dhx38, Dhodh, Atxn1l, Gm45888, Zfp612, Cog4, Sf3b3, Exosc6, Pdpr, Fa2h, Gm24793, Zfp1, Bcar1, Tmem170, Kars1, Terf2ip, Cntnap4, Gm26994,
ENSMUSG00000090217, ENSMUSG00000088428, Gcsh, Gan, Plcg2, Cdh13, Gm45721, Mbtps1, Rps13-ps4, Taf1c, 6430548M08Rik, Mir7687, 1700016A09Rik, Gins2, ENSMUSG00000097773, Clmb, ENSMUSG00000104484, Jph3, Slc7a5, ENSMUSG00000074052, Rnf166, Ctu2, Gm26497, Piezo1, Aprt,
Ankrd11, 2810013P06Rik, Rpl13, ENSMUSG00000064450, Fanca, Dbndd1, Ccsap, Abcb10, ENSMUSG00000110482, Fam89a, Tsnax, Kcnk1, Tarbp1, ENSMUSG00000074026, Gm26759, Tomm20, ENSMUSG00000110562, Gm22545, Gm10722, Gm11168, Gm10720, Gm10717, ENSMUSG00000098373, Kbtbd3, Aasdhppt,
Gm24896, Trpc6, Gm47334, ENSMUSG00000111568, Ccdc82, Mtmr2, ENSMUSG00000111097, Sesn3, Kdm4dl, ENSMUSG00000074508, Med17, Bkgd, Taf1d, Smco4, 4930540M03Rik, Naalad2, Muc16, Zfp560, ENSMUSG00000110910, Zfp846, Gm53025, Gm24067, Gm23008, S1pr2, Atg4d,
Dnm2, Tmed1, Dock6, Plppr2, Rgl3, Elof1, Mir7084, ENSMUSG00000111856, Gm48646, Gm16164, Gm18377, Gm30313, Acad8, Thyn1, Vps26b, Ncapd3, Gm31013, Adamts8, Kcnj1, Gm27201, Gm38346, Gm37082, Gm38217, ENSMUSG00000088056, Srpra,
Foxred1, Gm25630, Pus3, Pate1, Slc37a2, Gm48081, Gm47963, Spa17, Gm8543, Or10d3, Or8g4, Tmem225, Gm48294, Jhy, Gm48611, Mir125b-1, Gm28119, ENSMUSG00000093745, Grik4, ENSMUSG00000111133, Gm36855, Gm47542, Thy1, Slc37a4, Trappc4,
Ddx6, Gm48314, Gm26249, Dscaml1, 4833428L15Rik, Bace1, Tagln, Sidt2, A830035O19Rik, Gm47213, ENSMUSG00000111117, Nxpe2, Htr3b, Rpl10-ps3, Tex12, Dlat, Ppp2r1b, Gm6981, Mir6244, Zc3h12c, Gm25562, Poglut3, Npat, Atm, Gm22304,
Fbxo22, Isl2, Gm17226, Gm47175, Ptpn9, ENSMUSG00000074284, Ppcdc, Cox5a, Scamp2, Csk, Sema7a, Cyp11a1, Ccdc33, Stoml1, 4930461G14Rik, Gm33053, Adpgk, Hexa, Pkm, Myo9a, Thsd4, 9230112J17Rik, ENSMUSG00000095956, Uaca, B930092H01Rik,
Tle3, ENSMUSG00000074256, ENSMUSG00000111232, 2300009A05Rik, Gm16759, Smad6, Rpl4, Zwilch, Uchl4, Map2k1, Slc24a1, Dpp8, Igdcc3, ENSMUSG00000095892, Pdcd7, ENSMUSG00000111092, Kbtbd13, Plekho2, Ppib, Ciao2a, ENSMUSG00000059237, Aph1c, Gm17098, Gm19299, Mir190a,
Gm4978, ENSMUSG00000111043, Rnf111, Adam10, Aldh1a2, Polr2m, Cgnl1, Gm18821, Gm37303, ENSMUSG00000099019, Gm27232, ENSMUSG00000098589, Pigb, Pigbos1, Rab27a, Gm20509, Khdc3, Gm16551, Gm20649, Onecut1, Myo5c, ENSMUSG00000093025, Gm38254, Gclc, Gm3126,
Dppa5a, ENSMUSG00000087052, ENSMUSG00000091147, ENSMUSG00000111207, Gm22836, Phip, Gm27216, Elovl4, Gm18487, Gm39388, Gm5619, Snap91, Gm28231, Nt5e, Zfp949, 9430037G07Rik, Mthfs, ENSMUSG00000088976, ENSMUSG00000102406, ENSMUSG00000100341, Gm24178, Xrn1, ENSMUSG00000097777, Gk5, ENSMUSG00000101615,
ENSMUSG00000100522, Pxylp1, ENSMUSG00000101209, ENSMUSG00000084911, Gm29240, Gm25607, ENSMUSG00000098939, ENSMUSG00000102458, Gm28087, Cldn18, Gm28267, Nck1, ENSMUSG00000100563, Gm37953, ENSMUSG00000100807, Gm37460, Gm47416, Ryk, Topbp1, ENSMUSG00000086296, Glyctk, Twf2, Pcbp4, Gm28959, Gm28111,
Rad54l2, Dock3, ENSMUSG00000092963, Gm17040, Cish, Hemk1, 6430571L13Rik, Tmem115, Gm38150, Gnai2, Traip, ENSMUSG00000103658, Bsn, Gm37247, Gpx1, Usp4, Gm37963, Cimip7, Ccdc71, Qrich1, Impdh2, Slc25a20, Prkar2a, Celsr3, Gm37284,
Cdc25a, Smarcc1, Setd2, Nbeal2, Pth1r, Prss42, Prss45, Ccrl2, Trank1, Dclk3, Mir128-2, ENSMUSG00000089718, ENSMUSG00000111364, Ubp1, 4930520O04Rik, Glb1, Tmppe, Dync1li1, ENSMUSG00000111398, Tgfbr2, Gm4668, Gm48038, Gm31410, Golga4, Gm16295,
Ctdspl, Gm2415, Oxsr1, Myd88, Acvr2b, Scn11a, Ccr8, Slc25a38, Mobp, Rpl14, Gm47063, ENSMUSG00000110730, Gm47070, ENSMUSG00000110751, Cck, Gm47097, Klhl40, Gm47108, Gm47113, Gask1a, Snrk, ENSMUSG00000111605, Abhd5, 9530059O14Rik, Gm35501,
Gm35549, Zfp105, Exosc7, Zdhhc3, Gm47183, Usp27x, Gm14379, Flicr, Ppp1r3f, Pqbp1, Timm17b, Eras, Gm6787, B630019K06Rik, 4930402K13Rik, Fthl17-ps3, Otc, Atp6ap2, 5730405O15Rik, Usp9x, H2al1n, Gm14885, Jade3, Usp11, Gm9439,
Klhl13, Gm14523, Pgrmc1, Slc25a43, Steep1, Ube2a, Akap14, ENSMUSG00000080942, Zbtb33, Lamp2, 6030498E09Rik, Gm6024, ENSMUSG00000082886, Gm14653, Elf4, Rbmx2, Gm14696, Or11q2, Gm22539, ENSMUSG00000086704, Mir717, Gpc3, ENSMUSG00000086173, Gm14607, ENSMUSG00000083683,
1700013H16Rik, Ints6l, Fhl1, Gpr101, ENSMUSG00000046993, ENSMUSG00000080555, Eola1, Mtm1, Mtmr1, Bgn, Pnck, Hcfc1, Mecp2, Gdi1, Plxna3, Ikbkg, G6pdx, Mpp1, F8, Fundc2, Pls3, Tbl1x, ENSMUSG00000081881, Tab3, Gm14764,
Nr0b1, Gm4911, Pdk3, Gm24595, Maged1, Rpl13-ps5, Gm14808, Phka1, ENSMUSG00000099126, Nexmif, Uprt, Zdhhc15, Magee2, Magee1, Gm14834, Chmp1b2, Tent5d, Tex16, Zfp711, ENSMUSG00000083352, ENSMUSG00000077040, Tmem35a, Armcx4, B230119M05Rik, Nxf2,
Zmat1, Tmsb15a, Gprasp2, Tceal5, Gm14992, Gm14991, Gm15003, Gm15044, Rnf128, ENSMUSG00000106151, Capn6, ENSMUSG00000105967, ENSMUSG00000084061, Fam120c, Huwe1, Gm15266, Kdm5c, Tspyl2, Mageh1, 9530051G07Rik, Foxr2, Gm25895, Magea2, ENSMUSG00000055109, Cnksr2,
Bclaf3, Map3k15, Pdha1, Scml2, Ap1s2, Pir, ENSMUSG00000104948, ENSMUSG00000084378, Hccs, Gm15246, Gm18665

Transcription factor: Rfx1 (regulatory factor X, 1 (influences HLA class II expression))
